spinal muscular atrophy
Xenopus laevis, Alliance of Genome Resources disease annotations

A motor neuron disease that is a degenerative neuromuscular disease characterized by lower motor neuron degeneration associated with progressive muscle weakness and atrophy.

Identifier: DOID:12377
Synonyms: adult onset spinal muscular atrophy; bulbospinal neuronopathy; distal spinal muscular atrophy; hereditary motor neuronopathies; hereditary motor neuronopathy; myelopathic muscular atrophy
Parent terms: is a motor neuron disease; is a spinal cord disease
Child terms with annotated genes: adult spinal muscular atrophy (2); childhood spinal muscular atrophy (3); Kennedy's disease (5); spinal muscular atrophy with lower extremity predominant (3); spinal muscular atrophy, Jokela type (1); autosomal dominant adult-onset proximal spinal muscular atrophy (1); autosomal recessive distal hereditary motor neuronopathy (17); autosomal dominant distal hereditary motor neuronopathy (26); neurogenic scapuloperoneal syndrome Kaeser type (4); scapuloperoneal spinal muscular atrophy (2)
Evidence codes: IEA electronic annotation

Associated genes (12):
- ar.L (androgen receptor L homeolog): implicated via orthology, IEA based on AR (Hsa)
- smn1.S (survival of motor neuron 1 S homeolog): implicated via orthology, IEA based on SMN1 (Hsa)
- gars1.L (glycyl-tRNA synthetase 1 L homeolog): implicated via orthology, IEA based on GARS1 (Hsa)
- smn1.L (survival of motor neuron 1 L homeolog): implicated via orthology, IEA based on SMN1 (Hsa)
- ankrd1.S (ankyrin repeat domain 1 (cardiac muscle) S homeolog): implicated via orthology, IEA based on ANKRD1 (Hsa)
- dpp6.L (dipeptidyl-peptidase 6 L homeolog): implicated via orthology, IEA based on DPP6 (Hsa)
- hexb.S (hexosaminidase B (beta polypeptide) S homeolog): implicated via orthology, IEA based on HEXB (Hsa)
- dpp6.S (dipeptidyl-peptidase 6 S homeolog): implicated via orthology, IEA based on DPP6 (Hsa)
- hexb.L (hexosaminidase B (beta polypeptide) L homeolog): implicated via orthology, IEA based on HEXB (Hsa)
- ankrd1.L (ankyrin repeat domain 1 (cardiac muscle) L homeolog): implicated via orthology, IEA based on ANKRD1 (Hsa)
- gars1.S (glycyl-tRNA synthetase 1 S homeolog): implicated via orthology, IEA based on GARS1 (Hsa)
- vapb.S (VAMP (vesicle-associated membrane protein)-associated protein B and C S homeolog): implicated via orthology, IEA based on VAPB (Hsa)

Further genes annotated to more specific terms (52):
- plekhg5.S (pleckstrin homology and RhoGEF domain containing G5 S homeolog)
- slc5a7.L (solute carrier family 5 (sodium/choline cotransporter), member 7 L homeolog)
- app.S (amyloid beta precursor protein S homeolog)
- hspb1.L (heat shock protein family B (small) member 1 L homeolog)
- wars1.L (tryptophanyl-tRNA synthetase 1 L homeolog)
- emilin1.L (elastin microfibril interfacer 1 L homeolog)
- reep1.S (receptor accessory protein 1 S homeolog)
- app.L (amyloid beta precursor protein L homeolog)
- hspb3.L (heat shock protein family B (small) member 3 L homeolog)
- vwa1.S (von Willebrand factor A domain containing 1 S homeolog)
- bscl2.L (Berardinelli-Seip congenital lipodystrophy 2 (seipin) L homeolog)
- hspb8.L (heat shock protein family B (small) member 8 L homeolog)
- dnajb2.L (DnaJ heat shock protein family (Hsp40) member B2 L homeolog)
- gdnf.S (glial cell derived neurotrophic factor S homeolog)
- bicd2l.L (BICD cargo adaptor 2 like L homeolog)
- hspb1.S (heat shock protein family B (small) member 1 S homeolog)
- vrk1.L (VRK serine/threonine kinase 1 L homeolog)
- fbxo38.L (F-box protein 38 L homeolog)
- dnajb2.S (DnaJ heat shock protein family (Hsp40) member B2 S homeolog)
- trpv4.S (transient receptor potential cation channel, subfamily V, member 4 S homeolog)
- bag3.L (BAG cochaperone 3 L homeolog)
- sptan1.L (spectrin, alpha, non-erythrocytic 1 L homeolog)
- hspb8.S (heat shock protein family B (small) member 8 S homeolog)
- slc5a7.S (solute carrier family 5 (sodium/choline cotransporter), member 7 S homeolog)
- bscl2.S (Berardinelli-Seip congenital lipodystrophy 2 (seipin) S homeolog)
- emilin1.S (elastin microfibril interfacer 1 S homeolog)
- asah1.L (N-acylsphingosine amidohydrolase (acid ceramidase) 1 L homeolog)
- des.S (desmin, gene 1 S homeolog)
- gdnf.L (glial cell derived neurotrophic factor L homeolog)
- rtn2.L (reticulon 2 L homeolog)
- bicd2.S (bicaudal D homolog 2 S homeolog)
- vwa1.L (von Willebrand factor A domain containing 1 L homeolog)
- sigmar1.L (sigma non-opioid intracellular receptor 1 L homeolog)
- bicd2.L (bicaudal D homolog 2 L homeolog)
- sord.L (sorbitol dehydrogenase L homeolog)
- rtn2.S (reticulon 2 S homeolog)
- plekhg5.L (pleckstrin homology and RhoGEF domain containing G5 L homeolog)
- sptan1.S (spectrin, alpha, non-erythrocytic 1 S homeolog)
- des.L (desmin, gene 1 L homeolog)
- sord.S (sorbitol dehydrogenase S homeolog)
- bag3.S (BAG cochaperone 3 S homeolog)
- trpv4.L (transient receptor potential cation channel, subfamily V, member 4 L homeolog)
- reep1.L (receptor accessory protein 1 L homeolog)
- wars1.S (tryptophanyl-tRNA synthetase 1 S homeolog)
- dctn1.L (dynactin subunit 1 L homeolog)
- des.2.L (desmin, gene 2 L homeolog)
- ighmbp2.L (immunoglobulin mu DNA binding protein 2 L homeolog)
- des.2.S (desmin, gene 2 S homeolog)
- dctn1.S (dynactin subunit 1 S homeolog)
- vrk1.S (VRK serine/threonine kinase 1 S homeolog)
- chchd10.L (coiled-coil-helix-coiled-coil-helix domain containing 10 L homeolog)
- coq7.L (coenzyme Q7 homolog, ubiquinone L homeolog)
